# Dyrk1a (dual-specificity tyrosine phosphorylation regulated kinase 1a)

Organism: Mus musculus
Source: TransmiR v3, ChIP-seq

Level 1: binding at a predicted promoter (5):
mmu-mir-3572 mmu-mir-21a mmu-mir-6236 mmu-mir-5119 mmu-mir-101c

Level 2: binding at a promoter supported by high-throughput data (13):
mmu-mir-3077, mmu-let-7f-2, mmu-mir-30e, mmu-mir-7068, mmu-mir-5133, mmu-mir-7237, mmu-mir-7052, mmu-mir-30c-1, mmu-mir-709, mmu-mir-98, mmu-mir-6966, mmu-mir-3113, mmu-mir-719
